Transcription factor: THAP5 (THAP domain containing 5)
Species: Homo sapiens
Database: ChEA3 tissue library, hematopoietic
Content: genes co-expressed with the factor in samples of this tissue

Co-expressed genes (300):
NUGGC, ZNF816, PRELP, RP3-435K13.1, ADAMTS4, TACC2, RP11-812I20.2, RPS17P17, IDO2, C6orf132, RP11-526K21.2, SLC2A4, BEST2, KCTD19, A1CF, TSPYL1, RP5-1193P9.2, AC005042.1, AC006499.9, AC007322.5, AC008622.1, AC008641.1, AC011380.1, AC012363.1, AC016734.1,
AC018902.1, AC022210.1, AC026449.1, AC055866.1, AC069499.1, AC073130.2, AC091304.1, AC098784.1, AC104581.1, AC105009.1, AC126407.1, AL049872.1, AL138751.1, AL158839.1, AL356135.1, AP001888.1, CR759815.1, CR847794.1, CT476828.15, CT476828.7, CT476828.8, CTD-2031P19.4, GU182354.5, GU182358.3, HCG19P,
IGHD1-1, IGHD1-14, IGHD1-20, IGHD1-26, IGHD1-7, IGHD1OR15-1A, IGHD1OR15-1B, IGHD2-21, IGHD4-11, IGHD4-17, IGHD4-23, IGHD4-4, IGHD4OR15-4A, IGHD4OR15-4B, IGHD5-12, IGHD5-18, IGHD5-24, IGHD5-5, IGHD5OR15-5A, IGHD5OR15-5B, IGHD6-13, IGHD6-19, IGHD6-25, IGHD6-6, IGHD7-27,
IGHV1OR16-2, IGHVIII-22-2, KRT18P53, NMTRS-TGA3-1, RP1-66C13.2, RP11-145M9.2, RP11-157B13.10, RP11-23E10.5, RP11-324E6.8, RP11-395E19.5, RP11-432M8.4, RP11-435I10.6, RP11-467N20.8, RP11-552E4.4, RP6-166C19.17, RP6-166C19.18, RP6-166C19.20, RP6-166C19.23, RPL41P5, TRBD1, TRDD1, TRDD2, TRDD3, TSPY16P, USP9YP22,
USP9YP24, WI2-1043J20.1, RP11-529J17.5, IGHVII-62-1, AC087651.1, GS1-388B5.8, RP11-627K11.5, FXYD6P3, RP11-17E15.1, TSPY21P, RP11-483E23.12, RP11-536P16.11, CH17-184J24.5, AC087499.8, AC063956.1, AC063956.2, CT47A6, RP11-507A3.1, CTD-2057D4.2, RP13-177J6.1, RP13-177J6.2, TRAPPC2P9, DUX4L12, RP1-37N7.7, RP11-105L10.1,
CYP3A137P, TSPY18P, TSPY19P, ELOCP13, GU182354.3, CTD-2579N5.4, RP11-42I10.3, KRTAP9-11P, RP11-485B17.12, CH17-223I5.7, RP4-608O15.3, AC006335.10, CTB-147N14.7, AC010154.2, RP11-790L1.3, RP11-1236K1.11, AP000351.4, KRTAP5-14P, RP11-492L8.1, AL135842.1, KSR1P1, RP1-202I21.3, RP6-166C19.12, RP6-166C19.13, RP6-166C19.15,
RP6-166C19.16, RP6-166C19.19, RP6-166C19.21, RP11-564H18.1, PRAMEF28P, RP11-153F5.2, RP1-232L24.5, RPS27AP14, REXO1L4P, RP11-568A7.1, RP11-373F14.2, RP11-932O9.3, RP11-160K17.1, SLC25A1P2, RP5-1014O16.9, RP11-75A5.1, RP11-700E23.3, ELOCP5, CTD-2194M22.1, AC137527.2, RP11-167H9.1, RP5-901A4.5, ZNF969P, OR9G2P, RP11-657G5.2,
AC009947.2, GU182353.5, RP11-1437A8.7, RP11-23E10.7, RP1-138A5.2, PLA2G12AP2, ELOCP4, RP1-209B9.2, RP11-144A16.4, AGPAT5P1, RP11-726G23.8, GU182355.5, CYP4A43P, RP11-521D12.4, RP11-475F14.1, USP9YP8, AC004386.3, RP11-450H5.4, AC007557.5, GU182352.6, RP1-107N3.2, CTD-2555K7.1, RP11-468N14.8, MTCO3P46, TRIM60P10Y,
RP11-575N15.1, RP3-393B19.1, RP11-148O7.2, RP11-390C19.1, AC007274.5, RP11-14J16.1, RP11-121C1.1, MTND5P22, CTC-457E21.7, WBP1LP5, MRPS17P3, IGHVIII-25-1, AC006445.1, RCC2P2, HLA-DQB3, RP13-359K18.1, RP11-37O16.8, TAAR7P, AC009518.3, AC007274.2, RP4-667H12.4, RP11-510N19.3, RBM22P7, AC009121.1, CH17-184J24.3,
CH17-184J24.4, CH17-220P3.1, CH17-220P3.2, CH17-220P3.3, AC017035.2, ELOCP17, CTD-2331H12.9, RP11-366N18.2, DEFB117, HMGN1P34, ELOCP11, ELOCP16, RP11-484M3.5, CRPP1, RP11-468N14.7, HSPE1P24, MTND1P1, IGKV3-34, HLA-N, AL133475.1, SCN3B, RP11-380I20.2, GS1-388B5.6, ELOCP10, ELOCP34,
STRN3, IGHD2OR15-2A, IGHD2OR15-2B, TSPY24P, RP5-1021I20.7, GAPDHP53, RP11-147B8.3, BCAS4, REXO1L9P, RP11-628J14.1, RP11-370P15.1, MTND4LP3, RP11-809F4.4, RP11-1437A8.2, SLC28A2, ARL5AP1, RP13-34L8.8, MEF2AP1, RP11-295P22.3, RP3-380C13.2, RP11-427G18.1, ZNF114P1, RP1-300I2.3, ANKS4B, RP4-655L22.5,
OR5AQ1P, AC073465.2, FGFR3P1, RP11-468N14.3, RP11-163O19.3, OR7A18P, REXO1L5P, RBMY2XP, RP11-111N20.4, GS1-466O4.3, RP11-598F17.2, RP1-302D9.5, BCL11A, KRTAP20-1, LCE3B, RP11-80N2.2, ZYXP1, PHB1P14, MRPS16P3, TEX28P1, TEX28P2, PLA2G4E, CTA-21C21.1, CYP2C59P, RP11-1J4.1
